# mmu-miR-380-3p

Organism: Mus musculus
Source: DIANA-TarBase v9

Targets supported by HITS-CLIP (2):
H2bc13, Lif
